Gene list: axo-dendritic protein transport
Species: Homo sapiens
Database: Harmonizome dataset GO Biological Process Annotations 2025
Link: http://amigo.geneontology.org/amigo/term/GO:0099640
Set type: biological process
Association: gene-biological process associations from curated gene annotations
Measurement: association by literature curation

Genes (8):
MPP2, MAPK8IP3, HSPB1, METAP1, KIF5C, RAB27B, KIF5B, KIF5A
